# organophosphate catabolic process

Organism: Homo sapiens
Source: Harmonizome dataset GO Biological Process Annotations 2025
Set type: biological process
Association: gene-biological process associations from curated gene annotations
Measurement: association by literature curation

The chemical reactions and pathways resulting in the breakdown of organophosphates, any phosphate-containing organic compound. (Gene Ontology, GO_0046434)

Genes (18):
PNLIPRP2 ENPP2 NUDT15 GALM ABHD12 PRKCSH ANGPTL3 GALE PLBD2 LIPG PON1 GALK1 PGM1 PDXP PLBD1 GALT APOA2 PLD2

Link: http://amigo.geneontology.org/amigo/term/GO:0046434
